# MP:0001751 increased circulating luteinizing hormone level

Organism: Mus musculus
Source: Enrichr library MGI Mammalian Phenotype 2017
Set type: genes associated with a phenotype

Genes (24):
Lhcgr, Npc1, Foxo3, Bmyc, Esr1, Nos1, Gdf9, Mrc1, Gabbr1, Pcyt1b, Fshr, Ar, Fshb, Adra1b, Afp, Esr2, Cyp19a1, Bglap, Dhh, Gnrh1, Chst8, Kit, Ptgs2, Trim37
